# 15899800-TableS1

Organism: Homo sapiens
Source: Harmonizome dataset GeneSigDB Published Gene Signatures
Set type: PubMedID
Association: gene-PubMedID associations by PubMedID of publication reporting gene signature
Measurement: association by data aggregation

Genes (116):
- RASSF1 (Ras association domain family member 1)
- CDKN2A (cyclin dependent kinase inhibitor 2A)
- CA9 (carbonic anhydrase 9)
- BRCA1 (BRCA1 DNA repair associated)
- BCAR1 (BCAR1 scaffold protein, Cas family member)
- DIRAS3 (DIRAS family GTPase 3)
- CD44 (CD44 molecule (IN blood group))
- REN (renin)
- KAT2B (lysine acetyltransferase 2B)
- TP73 (tumor protein p73)
- FGF1 (fibroblast growth factor 1)
- VCAN (versican)
- HSPA1A (heat shock protein family A (Hsp70) member 1A)
- TGFBR2 (transforming growth factor beta receptor 2)
- GPR37 (G protein-coupled receptor 37)
- HIC1 (HIC ZBTB transcriptional repressor 1)
- ESR2 (estrogen receptor 2)
- TIMP3 (TIMP metallopeptidase inhibitor 3)
- MYOD1 (myogenic differentiation 1)
- BRCA2 (BRCA2 DNA repair associated)
- THBS1 (thrombospondin 1)
- TRIM25 (tripartite motif containing 25)
- AKR1B1 (aldo-keto reductase family 1 member B)
- FOS (Fos proto-oncogene, AP-1 transcription factor subunit)
- ESR1 (estrogen receptor 1)
- RB1 (RB transcriptional corepressor 1)
- TMEFF2 (transmembrane protein with EGF like and two follistatin like domains 2)
- HLA-F (major histocompatibility complex, class I, F)
- NFKB1 (nuclear factor kappa B subunit 1)
- TGFB3 (transforming growth factor beta 3)
- APC (APC regulator of Wnt signaling pathway)
- AGT (angiotensinogen)
- PLAUR (plasminogen activator, urokinase receptor)
- TP53 (tumor protein p53)
- CTSL (cathepsin L)
- ABCB1 (ATP binding cassette subfamily B member 1)
- PAX6 (paired box 6)
- STK11 (serine/threonine kinase 11)
- CTSB (cathepsin B)
- HSPB1 (heat shock protein family B (small) member 1)
- AR (androgen receptor)
- MGMT (O-6-methylguanine-DNA methyltransferase)
- PGR (progesterone receptor)
- WT1 (WT1 transcription factor)
- PITX2 (paired like homeodomain 2)
- TFF1 (trefoil factor 1)
- CDKN1B (cyclin dependent kinase inhibitor 1B)
- MSMB (microseminoprotein beta)
- CALCA (calcitonin related polypeptide alpha)
- CDH1 (cadherin 1)
- SDC4 (syndecan 4)
- NDRG1 (N-myc downstream regulated 1)
- DAPK1 (death associated protein kinase 1)
- TES (testin LIM domain protein)
- CALR (calreticulin)
- FKBP4 (FKBP prolyl isomerase 4)
- ING4 (inhibitor of growth family member 4)
- SYK (spleen associated tyrosine kinase)
- PTEN (phosphatase and tensin homolog)
- KLK2 (kallikrein related peptidase 2)
- CACNA1G (calcium voltage-gated channel subunit alpha1 G)
- CDKN2B (cyclin dependent kinase inhibitor 2B)
- CCND2 (cyclin D2)
- TGM4 (transglutaminase 4)
- TK1 (thymidine kinase 1)
- PSAT1 (phosphoserine aminotransferase 1)
- DNMT1 (DNA methyltransferase 1)
- MAPKAPK5 (MAPK activated protein kinase 5)
- CSNK2B (casein kinase 2 beta)
- NCOA3 (nuclear receptor coactivator 3)
- TUSC3 (tumor suppressor candidate 3)
- EDNRB (endothelin receptor type B)
- APOC2 (apolipoprotein C2)
- EBAG9 (estrogen receptor binding site associated antigen 9)
- EGFR (epidermal growth factor receptor)
- MLH1 (mutL homolog 1)
- RARB (retinoic acid receptor beta)
- NPM1 (nucleophosmin 1)
- ELK1 (ETS transcription factor ELK1)
- BCL2 (BCL2 apoptosis regulator)
- GRIN2D (glutamate ionotropic receptor NMDA type subunit 2D)
- CYP3A4 (cytochrome P450 family 3 subfamily A member 4)
- PTGS2 (prostaglandin-endoperoxide synthase 2)
- IGF1 (insulin like growth factor 1)
- CAV1 (caveolin 1)
- RENBP (renin binding protein)
- CDH13 (cadherin 13)
- SFN (stratifin)
- PLAU (plasminogen activator, urokinase)
- NAIP (NLR family apoptosis inhibitory protein)
- F12 (coagulation factor XII)
- VHL (von Hippel-Lindau tumor suppressor)
- S100A2 (S100 calcium binding protein A2)
- TRIM16 (tripartite motif containing 16)
- SERPINE1 (serpin family E member 1)
- HOXA5 (homeobox A5)
- CYP2D6 (cytochrome P450 family 2 subfamily D member 6 (gene/pseudogene))
- CALM1 (calmodulin 1)
- COX7A2L (cytochrome c oxidase subunit 7A2 like)
- ERBB2 (erb-b2 receptor tyrosine kinase 2)
- TK2 (thymidine kinase 2)
- KLK3 (kallikrein related peptidase 3)
- MYC (MYC proto-oncogene, bHLH transcription factor)
- CTSD (cathepsin D)
- APAF1 (apoptotic peptidase activating factor 1)
- GSTP1 (glutathione S-transferase pi 1)
- CGA (glycoprotein hormones, alpha polypeptide)
- GGT1 (gamma-glutamyltransferase 1)
- CCND1 (cyclin D1)
- MKI67 (marker of proliferation Ki-67)
- CDKN1C (cyclin dependent kinase inhibitor 1C)
- PRKCD (protein kinase C delta)
- EGR4 (early growth response 4)
- GP1BB (glycoprotein Ib platelet subunit beta)
- STMN1 (stathmin 1)
- FGFR1 (fibroblast growth factor receptor 1)

Study: PMID:15899800
Link: http://genesigdb.org/genesigdb/signaturedetail.jsp?signatureId=15899800-TableS1
